microRNA set: LOC100132891
Species: Homo sapiens
Database: miEAA, NPInter mature

microRNAs (65):
- hsa-miR-106a-3p
- hsa-miR-106b-3p
- hsa-miR-129-5p
- hsa-miR-130a-3p
- hsa-miR-130b-3p
- hsa-miR-135b-5p
- hsa-miR-154-3p
- hsa-miR-155-3p
- hsa-miR-16-1-3p
- hsa-miR-195-3p
- hsa-miR-19b-1-5p
- hsa-miR-204-3p
- hsa-miR-20b-3p
- hsa-miR-212-5p
- hsa-miR-218-1-3p
- hsa-miR-23a-3p
- hsa-miR-23b-3p
- hsa-miR-23c
- hsa-miR-29b-2-5p
- hsa-miR-301a-3p
- hsa-miR-301b-3p
- hsa-miR-302a-3p
- hsa-miR-302b-3p
- hsa-miR-302d-3p
- hsa-miR-302e
- hsa-miR-323a-3p
- hsa-miR-324-3p
- hsa-miR-330-3p
- hsa-miR-335-3p
- hsa-miR-361-3p
- hsa-miR-365a-3p
- hsa-miR-365b-3p
- hsa-miR-3666
- hsa-miR-370-3p
- hsa-miR-372-3p
- hsa-miR-373-3p
- hsa-miR-375-3p
- hsa-miR-382-5p
- hsa-miR-425-5p
- hsa-miR-4295
- hsa-miR-452-3p
- hsa-miR-454-3p
- hsa-miR-4644
- hsa-miR-4676-3p
- hsa-miR-493-5p
- hsa-miR-495-3p
- hsa-miR-519d-3p
- hsa-miR-520a-5p
- hsa-miR-520b-3p
- hsa-miR-520c-3p
- hsa-miR-520d-5p
- hsa-miR-520e-3p
- hsa-miR-520f-3p
- hsa-miR-526b-3p
- hsa-miR-532-3p
- hsa-miR-543
- hsa-miR-5688
- hsa-miR-590-3p
- hsa-miR-6835-3p
- hsa-miR-7-2-3p
- hsa-miR-874-3p
- hsa-miR-876-5p
- hsa-miR-892c-3p
- hsa-miR-9-5p
- hsa-miR-93-3p
